Organism: Rattus norvegicus
Source: Gene Ontology annotations
Aspect: molecular function
Evidence codes: IMP mutant phenotype; IPI physical interaction; ISO sequence orthology

Genes annotated directly (3):
- Ptn (pleiotrophin): enables, IPI with Cspg5 PMID:20369290
- Ptprf (protein tyrosine phosphatase, receptor type, F): enables, ISO
- Sema5a (semaphorin 5A): enables, IMP PMID:15603739

GO term: chondroitin sulfate proteoglycan binding
Binding to a chondroitin sulfate proteoglycan, any proteoglycan containing chondroitin sulfate as the glycosaminoglycan carbohydrate unit.
Identifier: GO:0035373
Parent terms: is a proteoglycan binding
